Organism: Homo sapiens
Source: Enrichr library Virus-Host PPI P-HIPSTer 2020
Set type: human proteins that interact, or are predicted to interact, with a virus or viral protein
Resource: http://phipster.org/

Genes (9):
- GRB2 (growth factor receptor bound protein 2)
- PCNA (proliferating cell nuclear antigen)
- SFN (stratifin)
- YWHAB (tyrosine 3-monooxygenase/tryptophan 5-monooxygenase activation protein beta)
- YWHAE (tyrosine 3-monooxygenase/tryptophan 5-monooxygenase activation protein epsilon)
- YWHAG (tyrosine 3-monooxygenase/tryptophan 5-monooxygenase activation protein gamma)
- YWHAH (tyrosine 3-monooxygenase/tryptophan 5-monooxygenase activation protein eta)
- YWHAQ (tyrosine 3-monooxygenase/tryptophan 5-monooxygenase activation protein theta)
- YWHAZ (tyrosine 3-monooxygenase/tryptophan 5-monooxygenase activation protein zeta)

Set: Human herpesvirus 3 strain Dumas protease
